Organism: Homo sapiens
Source: Harmonizome dataset GO Biological Process Annotations 2015
Set type: biological process

Genes (313):
ABLIM1, ABLIM3, ACTC1, ACTR2, AGFG1, AHI1, ANLN, ARHGEF10, ARL13B, ARL6, ASPM, ATG101, ATG12, ATG13, ATG14, ATG16L1, ATG16L2, ATG2A, ATG2B, ATG3, ATG4A, ATG4B, ATG4C, ATG4D, ATG5,
ATG9A, ATG9B, ATP6V0D1, ATP6V1D, ATXN2, ATXN2L, AURKA, B9D1, B9D2, BBIP1, BBOF1, BBS1, BBS10, BBS2, BBS4, BBS5, BBS7, BBS9, BECN1, BICD1, BIN2, BIRC2, BIRC3, BIRC5, BIRC7,
BIRC8, BMS1, C1QBP, C2CD3, CAPN3, CC2D2A, CCDC28B, CCDC78, CCNO, CCP110, CD34, CELSR2, CELSR3, CENPA, CENPC, CENPE, CENPF, CENPH, CENPT, CENPW, CEP126, CEP135, CEP152, CEP162, CEP164,
CEP20, CEP250, CEP290, CEP41, CEP63, CEP83, CEP89, CETN2, CFAP263, CFLAR, CHD4, CHEK2, CILK1, CIRBP, CNOT7, CNTROB, CORO1A, CPAP, CPLANE2, CSNK1D, CSRP3, DBNL, DDX3X, DDX6, DEUP1,
DICER1, DNAAF1, DNAAF11, DNAAF3, DNAI2, DYNC1H1, DYNC2H1, DYNC2LI1, DZIP1, DZIP1L, E2F4, EFL1, EIF2A, EIF6, EMC6, FABP9, FAM161A, FARP2, FBF1, FBXO5, FHOD3, FLNA, FNBP1L, FOXJ1, FUZ,
GABARAP, GABARAPL1, GABARAPL2, GRB7, HAUS1, HAUS2, HAUS3, HAUS4, HAUS5, HAUS6, HAUS7, HAUS8, HDAC3, HYDIN, IFT122, IFT140, IFT172, IFT20, IFT25, IFT38, IFT46, IFT54, IFT56, IFT57, IFT70A,
IFT70B, IFT74, IFT80, IFT81, INO80, INTU, IQCB1, KIAA0586, KIF11, KIF24, KIF27, KIF2A, KIF3A, KIF3B, KIFC1, KLHL41, KNL1, LAMA5, LIMD1, LMOD1, LMOD2, LMOD3, LSM14A, MAP1LC3A, MAP1LC3B,
MAP1LC3B2, MAP1LC3C, MAP9, MCIDAS, MEF2A, MIS12, MKKS, MKS1, MPV17L2, MTERF4, MYBL2, MYH10, MYH6, MYL2, MYLK3, MYO7A, MYOZ1, NAIP, NCOR1, NECTIN2, NEK1, NEK2, NEK6, NEK7, NIP7,
NKX2-5, NLRC4, NME5, NOCT, NPM1, NSFL1C, NSUN4, OBSL1, OCRL, OFD1, OGFOD1, ONECUT1, ONECUT2, P2RX7, PACS2, PAFAH1B1, PATL1, PCM1, PCNT, PDGFRA, PDGFRB, PIK3C3, PKHD1, PLA2G3, PLK4,
POC1B, POGZ, PROX1, PSEN1, PUM2, RAB11A, RAB14, RAB17, RAB1A, RAB23, RAB32, RAB38, RAB8A, RAB8B, RB1CC1, RC3H1, RCC1, RFX3, RFX4, RHOA, RPGR, RPGRIP1L, SASS6, SBDS, SCLT1,
SEC23IP, SEPTIN2, SH3PXD2B, SNX10, SPACA1, SPAG16, SPICE1, SRF, SRPX, SSX2IP, STARD9, STK36, STRA13, STX7, TBC1D20, TBPL1, TCAP, TCTN2, TMEM107, TMEM138, TMEM17, TMEM216, TMEM231, TMEM237, TMEM67,
TMF1, TMOD1, TMOD2, TMOD3, TMOD4, TNKS, TP53INP1, TP53INP2, TRAPPC8, TSR1, TTBK2, TTC8, TTLL3, TTN, TUBB, TUBB1, TUBB4B, TXNDC8, UBXN2A, UBXN2B, ULK1, ULK2, ULK3, VANGL2, VCX,
WBP2NL, WDPCP, WDR19, WDR35, WDR45, WDR45B, WEE2, WIPI1, WIPI2, XIAP, ZMYND10, ZPBP, ZPBP2

Gene set: organelle assembly
The aggregation, arrangement and bonding together of a set of components to form an organelle. An organelle is an organized structure of distinctive morphology and function. Includes the nucleus, mitochondria, plastids, vacuoles, vesicles, ribosomes and the cytoskeleton. Excludes the plasma membrane. (Gene Ontology, GO_0070925)
Link: http://amigo.geneontology.org/amigo/term/GO:0070925
